PMC2810662-gb-2009-10-11-r121-S6.XLSX-Sheet2-PPARG PPARG
Homo sapiens, Enrichr library Rummagene transcription factors

Study: PMC2810662
Set type: gene sets mined from supplementary tables of open-access papers
Resource: https://rummagene.com/

Genes (11):
ETS1, RARG, MAFB, STAT1, FOXD1, RARA, BCL6, SNAI3, NFATC2, MLLT3, IRF8
